Organism: Dictyostelium discoideum
Source: Gene Ontology annotations
Aspect: molecular function
Evidence codes: IBA biological aspect of ancestor; IDA direct assay; IEA electronic annotation; ISS sequence or structural similarity

Genes annotated directly (4):
- DDB_G0269426 (hypothetical protein): enables, IDA PMID:27272207; IBA
- DDB_G0271728 (hypothetical protein): enables, IEA; IBA
- DDB_G0278955 (hypothetical protein): enables, IEA
- sid1 (systemic RNA interference defective protein 1): enables, ISS

Genes annotated directly: enables, IBA (5):
- DDB_G0272839 (histidine triad family protein)
- dhx33 (DEAD/DEAH box helicase)
- drnA-1 (dicer-like protein)
- drnA-2 (dicer-like protein)
- drnB (dicer-like protein)

GO term: double-stranded RNA binding
Binding to double-stranded RNA.
Identifier: GO:0003725
Synonyms: dsRNA binding
Parent terms: is a RNA binding
